Compound: Etazolate hydrochloride
Species: Homo sapiens
Database: DSigDB
Evidence: PubChem bioassay activity

Targets (1):
- AHR (aryl hydrocarbon receptor): AhR Potency (uM) 11.0053 uM; Potency 29.8493 uM
